mhc protein binding
Homo sapiens, Harmonizome dataset GO Molecular Function Annotations 2015

Interacting selectively and non-covalently with major histocompatibility complex molecules; a set of molecules displayed on cell surfaces that are responsible for lymphocyte recognition and antigen presentation. (Gene Ontology, GO_0042287)

Link: http://amigo.geneontology.org/amigo/term/GO:0042287
Set type: molecular function

Genes (21):
- KLRD1 (killer cell lectin like receptor D1)
- TUBB (tubulin beta class I)
- MARCHF1 (membrane associated ring-CH-type finger 1)
- LILRB1 (leukocyte immunoglobulin like receptor B1)
- CD8B (CD8 subunit beta)
- ATP5F1B (ATP synthase F1 subunit beta)
- CLEC7A (C-type lectin domain containing 7A)
- CD4 (CD4 molecule)
- TUBB4B (tubulin beta 4B class IVb)
- CD8A (CD8 subunit alpha)
- KRT17 (keratin 17)
- CD74 (CD74 molecule)
- MARCHF8 (membrane associated ring-CH-type finger 8)
- ATP5F1A (ATP synthase F1 subunit alpha)
- HLA-E (major histocompatibility complex, class I, E)
- TAP1 (transporter 1, ATP binding cassette subfamily B member)
- TAPBP (TAP binding protein)
- TAP2 (transporter 2, ATP binding cassette subfamily B member)
- DERL1 (derlin 1)
- BCAP31 (B cell receptor associated protein 31)
- LAG3 (lymphocyte activating 3)
